Phenotype: Tibial deviation of the 4th toe
Species: Homo sapiens
Database: Human Phenotype Ontology gene annotations
Identifier: HP:0100341
Parent terms: is a Deviation of the 4th toe

Genes with this phenotype in their diseases (1):
- HOXA13 (homeobox A13): hand-foot-genital syndrome (OMIM:140000, 1/1)
